Organism: Homo sapiens
Source: TransmiR v3, ChIP-seq

Level 1: binding at a predicted promoter (92):
hsa-mir-10396a hsa-mir-10396b hsa-mir-10399 hsa-mir-10401 hsa-mir-1180 hsa-mir-1181 hsa-mir-1203 hsa-mir-12114 hsa-mir-12136 hsa-mir-1244-2 hsa-mir-1282 hsa-mir-1284 hsa-mir-1293 hsa-mir-1296 hsa-mir-1302-10 hsa-mir-1302-2 hsa-mir-1302-3 hsa-mir-1302-9 hsa-mir-146a hsa-mir-1537 hsa-mir-15b hsa-mir-16-2 hsa-mir-17 hsa-mir-18a hsa-mir-1913
hsa-mir-19a hsa-mir-19b-1 hsa-mir-20a hsa-mir-2276 hsa-mir-28 hsa-mir-3142 hsa-mir-3162 hsa-mir-3175 hsa-mir-3648-1 hsa-mir-3648-2 hsa-mir-3652 hsa-mir-3680-1 hsa-mir-3941 hsa-mir-4293 hsa-mir-4308 hsa-mir-4425 hsa-mir-4444-2 hsa-mir-4464 hsa-mir-4479 hsa-mir-4493 hsa-mir-4496 hsa-mir-4498 hsa-mir-4511 hsa-mir-4515 hsa-mir-4526
hsa-mir-4632 hsa-mir-4655 hsa-mir-4708 hsa-mir-4726 hsa-mir-4734 hsa-mir-4737 hsa-mir-4742 hsa-mir-4772 hsa-mir-4776-2 hsa-mir-4793 hsa-mir-5004 hsa-mir-5188 hsa-mir-5190 hsa-mir-5690 hsa-mir-5787 hsa-mir-582 hsa-mir-612 hsa-mir-6124 hsa-mir-6125 hsa-mir-613 hsa-mir-615 hsa-mir-619 hsa-mir-624 hsa-mir-626 hsa-mir-635
hsa-mir-6516 hsa-mir-663a hsa-mir-6724-1 hsa-mir-6724-3 hsa-mir-6724-4 hsa-mir-6731 hsa-mir-6846 hsa-mir-6859-1 hsa-mir-6859-2 hsa-mir-7-3 hsa-mir-7114 hsa-mir-7159 hsa-mir-762 hsa-mir-7846 hsa-mir-92a-1 hsa-mir-92b hsa-mir-9903

Level 2: binding at a promoter supported by high-throughput data (24):
hsa-mir-761, hsa-mir-146b, hsa-mir-29a, hsa-mir-3150a, hsa-mir-6859-3, hsa-mir-1302-11, hsa-mir-3136, hsa-mir-6729, hsa-mir-29b-1, hsa-mir-4781, hsa-mir-6501, hsa-mir-4485, hsa-mir-6774, hsa-mir-4765, hsa-mir-6805, hsa-mir-4658, hsa-mir-593, hsa-mir-4715, hsa-mir-155, hsa-mir-21, hsa-mir-7706, hsa-mir-6779, hsa-mir-4435-2, hsa-mir-5000

Transcription factor: STAT5B (signal transducer and activator of transcription 5B)
